# hsa-miR-4537

Organism: Homo sapiens
Source: Enrichr library TargetScan microRNA 2017
Set type: predicted targets of a microRNA
Resource: http://www.targetscan.org/

Genes (992):
ARHGAP45, STK4, PLEKHG2, ZNF44, SLC27A1, ATG9A, ZNF793, ARID3B, TSPYL1, MCPH1, BAIAP2, APMAP, EPHB2, ZNF850, CD34, SOX11, PGM2L1, SNAP47, RNF207, CDK6, PRKAR1A, BACH2, KRT83, GLDN, MCF2L2,
LIN7C, ZNF100, BNC2, CACNA1C, IRF4, N4BP3, NOCT, LRPAP1, HDAC2, SCARB2, ATP6V0A2, RIPK1, PM20D2, TULP3, SPOCK2, LAMP2, LINC02693, LINC01465, OSBPL2, CDC42EP4, CEP63, SLC26A11, CMC4, NUB1, NUP210,
ATAD3C, PPP2R2C, KIF11, MYLK4, TLCD2, CLN8, PITX3, EREG, NF2, DENR, RPS27L, TMEM132B, ITGAX, SYNJ2BP, CPS1, MOBP, PDK3, SLC18A1, TNFRSF10C, ENPP1, SIPA1L3, GDAP2, PCID2, LMF1, SLC22A3,
C1orf159, SLC35F6, MGLL, TAF8, TMEM41B, TSPAN31, NFIA, SLCO3A1, INAVA, CRTC1, OAS2, MBOAT1, DESI1, ZNF317, PNMA2, ZNF24, AP1B1, THAP4, CCND1, PCBD2, CYP2B6, NANP, ZDHHC8, ATP2A3, UTP11,
PLCXD1, LHX1, VGLL3, TJP2, ATXN3, ATP6V0D2, WWC1, EPHA3, AASS, SMIM12, CLCC1, GPS1, LYZ, PPP1R16B, SNX15, CNGB1, PDCD6IP, PGAM5, LPIN2, CGNL1, CAVIN1, PML, GTF2E1, RRP15, SLC25A34,
TMEM184B, MASP1, GOSR2, ARFRP1, FKBP9, CYBRD1, ZNF629, GNS, CCZ1B, CENPP, RIPOR1, S1PR2, EPG5, PTCH1, ELMO1, TRIM68, SMG6, RCSD1, NT5DC3, SLC13A1, SGTB, TMEM192, NDUFA11, CHEK1, PCMTD2,
CYTH4, BNIP5, TRAF4, TMEM97, CASP8, MRPS16, TERT, DSEL, EIF1AD, SEC62, LMX1B, CA12, SCAMP4, PLEKHB2, CASP10, EZH1, REPS2, GASK1A, HOOK3, BBS1, EN2, TVP23C, NANOS1, NEURL1B, SIAH3,
SMOC2, GPR83, OBSCN, DOHH, KCNAB3, NRAS, KLRG1, C2CD4A, SPEN, PARM1, ACBD7, NTSR1, ISYNA1, GID4, DDOST, CORO2A, UBA52, ZFTRAF1, SIK3, FDFT1, MPEG1, PPEF2, FOXK1, NTN1, INO80,
TMEM213, VENTX, KCNK13, GPX1, BPNT1, ZBTB46, TRAF6, G6PC2, YES1, LDLRAP1, SDK1, SLC60A1, FGF11, SCN3B, TRIP10, ACOX1, VPS53, GET4, PDE12, SPEF1, DDX51, WHAMM, SERPINB9, CR1, CSF1,
BIK, SFXN2, RPRD2, TANK, STS, RBM48, HDAC4, RDH10, SERINC2, FDX1, POLR2M, MRPL19, FECH, CYB5R3, PLEKHG5, KCNJ12, COX18, LONRF2, GGCX, SAMD12, XIAP, PDXK, SLC35E2A, MYT1, ZNF528,
IL17RD, KPNA4, FUT9, TRIM59, APOL2, CYP2A6, IL21R, SCNM1, MARVELD2, PRELP, GATAD2A, ZC3HAV1L, GRK5, CLEC7A, FCGR1BP, PRICKLE1, CLEC4E, OGFOD3, HDAC5, TRAF3, KIF1C, RALGPS2, C19orf38, ERCC4, SPATS2L,
CCL22, PCARE, AP3S2, IGF1, TAPBP, CNNM3, NUDT2, KDELR1, CA5B, SAE1, DHRS11, ZNF714, TSR3, PGP, C1orf174, PRKAB1, TXNDC12, CDKN1A, MDM4, OTP, PRKAA1, UQCC3, FHIT, CHST6, B3GALNT2,
SCN1A, TANGO2, ELFN2, EMC8, NUTM2G, FBXW8, NFYA, UMPS, SLC25A35, SLC35E2B, CLDN4, CORO7-PAM16, PPIL6, ZNF417, LETM1, OR7D2, RAP1GAP2, ALDH3B1, HCAR1, SNTB2, HEYL, STAT2, RASA4, RLIM, PLA2G15,
CLDN11, ZXDC, NAV1, MREG, APOL6, ST8SIA1, TRIO, DPF1, ENTPD1, IRAK3, TENM1, ZNF578, NONO, BLTP3A, PRDM7, REXO1L1P, STYX, EXTL1, FCF1, PPCDC, GINS4, UVSSA, ZNF587, MED17, PLXNA1,
IGFBP5, FOXRED2, PCYT1B, SCAI, DZIP1, NCS1, SIRT7, EHD2, ACOT13, MRPL44, EPB41, CLUH, TLE3, TOB2, NUP43, ILDR1, GRWD1, TOR1AIP2, SULT1A1, REM1, GCOM1, ERAP1, CNTN1, HYCC2, KPRP,
TFF1, DTNA, FAM234B, GRAPL, TMEM63C, ADAMTS4, OTUD3, FAM13A, AIFM2, TMEM169, SLC16A4, VSIG1, TXNL4B, PGPEP1, AKIP1, RIPPLY3, SECISBP2L, CD68, RNPEPL1, EVC, SPICE1, SYT15, ZNF276, ZBTB7C, UGDH,
SSR1, INO80D, VOPP1, HPCAL1, STRIP2, KRTAP5-11, NRP1, SCML2, SAMD10, CDC25A, CADPS, KIF1A, LDAF1, LIN54, CTSB, CBLL2, CBX6, DCAF4L1, EMILIN1, RBM3, SEPTIN1, ATP1B4, FGF5, POU2F1, PARP11,
TBCCD1, IFNAR1, DOK3, MOB3A, NT5C2, KLK3, YWHAG, PRKRIP1, SLC41A3, HAUS3, NFE2, USP22, GIPC3, RABL2A, OLFML2A, FOXP4, ANKRD16, CDCA7L, CYP2A7, FCAR, LRTOMT, TMC7, FAHD1, OTULINL, SNRPD3,
ZNF552, RXRA, BCL2L2, ZNF737, RBM4, AGPAT3, PEX13, CBFA2T2, DMBX1, DBT, C16orf46, GJA3, SEC16A, LINC02897, OR51E2, DAZAP2, EYA3, MNT, ABTB2, TERF2, ANGEL2, INPP5B, MAVS, TRIM6, FZR1,
TGFB1I1, TPM3, FBXO40, CREBBP, SCD5, CDC42EP3, BRPF3, SBSPON, PDE4C, GPI, TADA3, DAGLA, SYNGR1, RPH3AL, NUDT19, ZNF286A, ALG9, WDCP, ICMT, RNF7, TCTN2, BNIPL, CCZ1, RPS6KL1, GRK2,
CADM1, TRIM44, SF3B3, GSE1, VPS36, POU3F1, CXADR, KATNAL1, INTS7, SNX29, CXCL16, MBP, STEAP2, FRAT1, ATP8B2, ALDOB, F7, PBLD, MGRN1, CYB561, MDGA1, SLC37A2, TMEM184A, PAX2, NDUFV3,
NR1H2, TSHZ2, SEC14L2, ACADS, H1-10, WNT1, SAR1B, MPHOSPH8, FBXL18, SGCB, REEP3, HOMER3, BACH1, APAF1, CFLAR, NDUFC2, GATD1, DCP2, DIS3, PLD6, RD3, MARVELD3, GABBR2, PIK3CD, SACK1H,
ANKRD33B, TSSK1B, LUZP1, KLF16, SVOP, DAPP1, MESD, C2orf72, POLR1G, ZNF814, RRP1B, NSD2, CFAP263, C3orf70, NSL1, SLC36A2, MYO10, DDX28, PIGR, ATP11A, ARHGAP44, BRD3, MECP2, DBR1, INMT,
APBB2, CENPH, TRMT9B, GCM1, ZC3HAV1, POLR2E, LRRC14, TFEB, BLOC1S3, COLGALT1, PAK6-AS1, PAQR7, TPD52L2, CSMD1, LDLRAD4, ING5, MYEF2, PARP10, EXPH5, GREB1, H6PD, RPL31, IFNLR1, HES2, FAAP20,
PALM2AKAP2, SYT13, CACNG8, CLSPN, DEF8, TIPE1, TMED1, ZER1, TMEM120B, ASB16, RFLNB, ZNF264, RABL2B, BPNT2, ITPK1, RBM43, RHOF, ACKR2, KANK2, RTN4RL1, CD99L2, RBM19, CEP20, POLH, LRRC15,
FRMD8, SKA1, HAVCR2, MPRIP, RFT1, B3GALT6, ZDHHC18, CCDC122, STK35, RBMS2, PHLDA1, KIAA0825, CCSER2, DDR2, TRIM66, ERCC1, MED18, B4GALT5, GNL1, MAP7D3, GREM1, CYRIA, QTRT2, MTPAP, MCM4,
TBC1D24, ARGFX, LINC02875, APOLD1, ZNF835, CACNA1E, CCND2, SNX21, RBM20, SRC, SNRK, IRAK4, RPS6KA1, DFFB, NQO1, OPN1MW, LPIN3, MTR, DBNL, ASB6, CELF3, DNPEP, MANSC1, PKP2, PAM16,
STK32C, GK5, FAM20C, KCNK15, ARHGAP35, RAB3B, RPS6KA4, PHETA2, ZC3H11A, RAB21, ZSCAN22, EPB41L1, CARD6, THRSP, RAB33B, MTX3, ATAD3A, CYP20A1, UQCRQ, GAS2L2, NTRK3, GDNF, METTL21A, MCF2L, CORO1C,
SETD1A, MS4A10, TFDP2, NPRL3, SACK1E, RINL, ZYG11A, RAB22A, LAD1, F11R, PRKCA, PPP1R15B, IFT54, IGSF3, SELENOO, MID1, LZTS3, DTD2, GPANK1, OPA3, GOSR1, FBXL20, PLAUR, HOXC5, NECAP2,
NXPH3, APOBEC3F, CHRNB2, CSNK1G1, CD3G, PLA2G4E, ZFP30, ZNF623, ACER2, KANK1, ARPIN-AP3S2, MPL, CHRNA4, TIMM44, VMA21, FOXJ3, CLCN5, PBX4, LIMS2, VARS1, EIF5A2, PPID, ULBP1, RBM14-RBM4, CIPC,
GJC1, NDRG4, DHX33, FAM117B, STOM, ERC2, ZNF155, IGF2BP1, ZNF772, UQCRC1, NPY2R, CPT1A, TP73, RBPJL, TULP4, ARFGAP3, ISLR2, WFDC8, WDR33, SELENOH, HELZ, PSCA, LINC03122, ADIPOR2, LTO1,
LY75, ATP5IF1, AFF3, TIMM50, AKNA, LINC02908, AMACR, NKX2-2, KIF3A, GRIN2A, GCFC2, SLC12A5, CBX5, RPL27A, NPLOC4, TGFB3, CYP4V2, SLC26A1, PPM1D, STEEP1, RRP7A, FSTL3, RBFA, NLGN4X, NRIP2,
BARHL1, NACC2, NADK2, DISC1, RHD, SUMF2, ZKSCAN2, LINC01565, WDFY2, COX19, KLHL6, SH3BP2, MIMS1, IRGQ, RAB3A, NIBAN1, SHISA2, GTF2H5, LIN28A, TCP11, ASPHD2, SPRING1, CAMLG, FNBP1, EHHADH,
HIF3A, MMS22L, PDCL, MARK2, SENP5, BARX1, CORO7, SLC7A1, CYP26B1, FAM3A, TAX1BP3, GLG1, SLC5A5, ZNF543, ZNF490, MRO, ZDHHC3, PAQR8, HPGDS, SLX4, SNX27, PKD2, TNFRSF10B, QPCTL, HES7,
ZNF785, DTX3L, DDX5, TAT, CNBP, ABCA13, RLIG1, RC3H1, ARSB, THAP8, ADIPOQ, LPP, CDHR5, ZCCHC24, CDCP1, PLEKHM3, MYCN, GGN, AQP6, MDM2, ZCCHC8, TBC1D13, ABLIM3, LZTR1, ATP6V1B1,
FERMT1, B3GNT7, GAL3ST4, ZBTB3, JAK3, GALNT15, SASH1, AGAP3, LEMD2, APLN, POLR3H, CCL25, JCAD, HUNK, SLC25A15, VHL, BTBD6, JOSD1, SCARF1, PTPRT, CDH6, ACAP3, DUSP7, TRIM45, STAU2,
MPV17L, RBPMS, NOL9, CPSF2, SHISA7, ALOX15, B3GAT1, SNX22, PDPK1, ENAH, FAM219A, TRDMT1, ARHGAP26, MCTS1, DNAJB12, RNF144A, TEF, MIMS2, NPAP1, FAM114A1, ADGRG1, VSIR, ANKRD13B, NCAN, RNF125,
PSPH, UTP15, SKI, TPPP, NEK2, UHMK1, B3GALT5, KCNQ3, SGTA, RETREG3, MCOLN1, SLU7, COTL1, AAK1, PTGIS, MPC2, SRGAP1, NECAB1, EGFLAM, WDR20, PURA, E2F2, TNFRSF14, STMN1, CEP44,
SLC41A2, ODAPH, FUS, SOX2, POLR3A, ADAM11, LBX1, PACSIN1, COX6B2, GPIHBP1, ARFGAP1, ATM, CNDP2, SFXN1, ATAD3B, ALCAM, PREX1, ZNF626, AP5Z1, ZKSCAN3, OTUB1, DOK6, FCGR1A, PTCHD4, SEMA6C,
CPM, WWTR1, NUGGC, MCCC2, MAP3K14, SCRT1, JADE1, GPR26, ITIH5, PAPOLG, RAB36, GNL3L, AMER3, TK2, YAF2, SLC25A45, B3GLCT
